Organism: Homo sapiens
Source: Harmonizome dataset KEGG Pathways
Set type: pathway
Association: protein-pathway associations from curated pathways
Measurement: association by literature curation

Genes (62):
AKT1, AKT2, AKT3, BCL10, BLNK, BTK, CARD11, CD19, CD22, CD72, CD79A, CD79B, CD81, CHUK, CR2, FCGR2B, FOS, GSK3B, HRAS, IFITM1, IKBKB, IKBKG, INPP5D, JUN, KRAS,
LILRB3, LYN, MALT1, NFAT5, NFATC1, NFATC2, NFATC3, NFATC4, NFKB1, NFKB2, NFKBIA, NFKBIB, NFKBIE, NRAS, PIK3CA, PIK3CB, PIK3CD, PIK3CG, PIK3R1, PIK3R2, PIK3R3, PIK3R5, PLCG2, PPP3CA, PPP3CB,
PPP3CC, PPP3R1, PPP3R2, PTPN6, RAC1, RAC2, RAC3, RASGRP3, SYK, VAV1, VAV2, VAV3

Set: b cell receptor signaling pathway
A series of molecular signals initiated by the cross-linking of an antigen receptor on a B cell. (Gene Ontology, GO_0050853)
Link: http://www.genome.jp/kegg/pathway/hsa/hsa04662.html
